# Pseudohypoaldosteronism, Type IIA

Organism: Rattus norvegicus
Source: Rat Genome Database disease ontology annotations
Evidence codes: ISO sequence orthology

Genes annotated directly (2):
- Cul3 (cullin 3): ISO from ClinVar
- Klhl3 (kelch-like family member 3): ISO from ClinVar PMID:22266938

Identifier: DOID:9002890
Synonyms: Gordon hyperkalemia-hypertension syndrome; PHA2A; Pseudohypoaldosteronism, Type 2A
Parent terms: is a pseudohypoaldosteronism
